# vrk2

Organism: Homo sapiens
Source: Harmonizome dataset GeneRIF Biological Term Annotations
Set type: biological term
Association: gene-biological term associations from literature-supported statements describing functions of genes
Measurement: association by literature curation

vaccinia related kinase 2. This gene encodes a member of the vaccinia-related kinase (VRK) family of serine/threonine protein kinases. The encoded protein acts as an effector of signaling pathways that regulate apoptosis and tumor cell growth. Variants in this gene have been associated with schizophrenia. Alternative splicing results in multiple transcript variants that differ in their subcellular localization and biological activity. [provided by RefSeq, Jan 2014] (NCBI Entrez Gene Database, 7444)

Genes (12):
CHRM3, IL1B, MAPK8, MAPK8IP1, PNPO, PTGS2, RAN, SCN1A, TP53, VRK1, VRK2, ZEB2
